# ASEL

Organism: Caenorhabditis elegans
Source: WormBase anatomy annotations

one member of Amphid neurons, single ciliated endings, probably chemo-sensory; project into ring via commissure from ventral ganglion, make diverse synaptic connections in ring neuropil

Genes expressed here (132):
- plc-1 (1-phosphatidylinositol 4,5-bisphosphate phosphodiesterase epsilon-1;Phosphoinositide phospholipase C): WBPaper00043994
- gcy-29 (Receptor-type guanylate cyclase gcy-29): WBPaper00024671; WBPaper00027174
- srh-74 (Serpentine Receptor, class H): WBPaper00050558
- dac-1 (Dachshund homolog dac-1): WBPaper00024671
- mir-1821 (miscRNA): WBPaper00053778
- ptp-3 (Tyrosine-protein phosphatase Lar-like;protein-tyrosine-phosphatase): WBPaper00055062
- R102.2 (DUF4440 domain-containing protein): WBPaper00030829 | enriched, WBPaper00061340; WBPaper00061651
- cng-2 (Cyclic nucleotide-binding domain-containing protein): WBPaper00043992 | enriched, WBPaper00061340
- dyf-3 (Clusterin-associated protein 1 homolog): WBPaper00024960 | enriched, WBPaper00061340
- kvs-1 (BTB domain-containing protein): WBPaper00005801
- die-1 (C2H2-type domain-containing protein): WBPaper00024291; WBPaper00041778; WBPaper00044621
- unc-37 (Transcription factor unc-37): WBPaper00006052
- dpy-14 (Nematode cuticle collagen N-terminal domain-containing protein): WBPaper00027121
- osm-3 (Osmotic avoidance abnormal protein 3): WBPaper00002154
- tax-2 (Cyclic nucleotide-binding domain-containing protein): WBPaper00002584; WBPaper00060815 | enriched, WBPaper00065841
- amx-1 (Lysine-specific histone demethylase 1B homolog): uncertain, WBPaper00050558
- lim-6 (LIM/homeobox protein lim-6): WBPaper00003509; WBPaper00006052; WBPaper00060123 | enriched, WBPaper00061651; WBPaper00065841
- hlh-14 (Helix-loop-helix protein 14): WBPaper00039776
- tbb-4 (Tubulin beta-4 chain): WBPaper00036195
- cog-1 (Homeobox domain-containing protein): WBPaper00005610; WBPaper00032877
- tax-6 (Serine/threonine-protein phosphatase 2B catalytic subunit): WBPaper00005148 | enriched, WBPaper00061340
- nssp-63 (CC domain-containing protein;UPAR/Ly6 domain-containing protein): WBPaper00030829 | enriched, WBPaper00061340; WBPaper00061651; WBPaper00065841
- dmd-9 (DM domain-containing protein): WBPaper00064718 | enriched, WBPaper00061651; WBPaper00065841
- tax-4 (Cyclic nucleotide-gated channel): WBPaper00002585 | enriched, WBPaper00065841
- ins-32 (INSulin related): WBPaper00035424 | enriched, WBPaper00065841
- dop-2 (Dopamine receptor 2): WBPaper00060815
- nlp-14 (Neuropeptide-Like Protein): WBPaper00004975; WBPaper00042229 | enriched, WBPaper00061340
- egl-4 (cGMP-dependent protein kinase;cGMP-dependent protein kinase egl-4): WBPaper00005774
- ncs-1 (Neuronal calcium sensor 1): WBPaper00004666; WBPaper00050713
- che-6 (Cyclic nucleotide-binding domain-containing protein): WBPaper00043992
- arcp-1 (ANK_REP_REGION domain-containing protein): WBPaper00058877 | enriched, WBPaper00061340; WBPaper00061651; WBPaper00065841
- nsy-7 (Transcription factor nsy-7): WBPaper00032896
- tyra-2 (Tyramine receptor tyra-2): WBPaper00057066; WBPaper00026606
- clh-1 (CBS domain-containing protein): WBPaper00060925
- nphp-4 (uncharacterized protein): WBPaper00024994 | enriched, WBPaper00061340; WBPaper00065841
- ins-1 (Insulin-like peptide INSL5): WBPaper00028460; WBPaper00028757 | enriched, WBPaper00065841
- npr-1 (Neuropeptide receptor npr-1): WBPaper00005512; WBPaper00033058; WBPaper00050713
- srd-33 (Serpentine receptor class delta-33): WBPaper00030829 | enriched, WBPaper00061340; WBPaper00065841
- dlc-2 (putative dynein light chain 2, cytoplasmic): WBPaper00039784
- lin-41 (Protein lin-41): WBPaper00061922
- flp-8 (FMRF-Like Peptide): WBPaper00003889
- trak-1 (HAP1 N-terminal domain-containing protein): WBPaper00031987
- crh-1 (CREB homolog crh-1): WBPaper00050225
- eppl-1 (Ethanolamine-phosphate phospho-lyase homolog 1): WBPaper00053550
- ceh-38 (Homeobox protein ceh-38;One cut domain family member): WBPaper00030829; WBPaper00060123
- ncx-4 (Sodium/calcium exchanger membrane region domain-containing protein): WBPaper00043925
- nlp-3 (Neuropeptide-Like Protein): WBPaper00004975; WBPaper00056096 | enriched, WBPaper00061340; WBPaper00061651; WBPaper00065841
- nhr-36 (Nuclear hormone receptor E75): WBPaper00024671 | enriched, WBPaper00061340; WBPaper00065841
- ttx-7 (Inositol monophosphatase ttx-7): WBPaper00028886
- dkf-2 (Serine/threonine-protein kinase dkf-2): WBPaper00035080 | enriched, WBPaper00061340
- hen-1 (HEsitatioN behavior): WBPaper00005300 | enriched, WBPaper00065841
- flp-4 (FMRF-Like Peptide): WBPaper00024197; WBPaper00026718
- gcy-20 (Receptor-type guanylate cyclase gcy-20): WBPaper00027174 | enriched, WBPaper00061651; WBPaper00065841
- flp-21 (GLGPRPLRF-amide): WBPaper00006174; WBPaper00024197
- mir-124 (ncRNA): WBPaper00035973
- cng-3 (Cyclic nucleotide-binding domain-containing protein): WBPaper00060815; WBPaper00024571; WBPaper00043992 | enriched, WBPaper00061340; WBPaper00065841
- tmc-1 (Transmembrane channel-like protein 1): WBPaper00041946
- ins-39 (INSulin related): WBPaper00066807
- osm-9 (Ion transport domain-containing protein): WBPaper00002930
- mir-793 (ncRNA): WBPaper00053778
- pcrg-1 (Parkin coregulated gene protein homolog): WBPaper00049670 | enriched, WBPaper00065841
- csk-1 (Serine-threonine/tyrosine-protein kinase catalytic domain-containing protein;Tyrosine-protein kinase csk-1): WBPaper00005681
- mir-791 (miscRNA): WBPaper00050200
- gcy-12 (Receptor-type guanylate cyclase gcy-12): WBPaper00048635
- sul-2 (Sulfatase N-terminal domain-containing protein): WBPaper00060837 | enriched, WBPaper00065841
- nlp-60 (Neuropeptide-Like Protein): WBPaper00035424 | enriched, WBPaper00061340; WBPaper00065841
- daf-25 (Dauer abnormal formation protein 25): WBPaper00037836
- dsc-1 (Homeobox protein dsc-1): WBPaper00026870; WBPaper00035424; WBPaper00060123 | enriched, WBPaper00061651; WBPaper00065841
- mgl-3 (G-protein coupled receptors family 3 profile domain-containing protein): WBPaper00032082; WBPaper00060815 | enriched, WBPaper00065841
- flp-13 (SPSAVPLIRF-amide): WBPaper00024197; WBPaper00030829; WBPaper00030839 | enriched, WBPaper00061340
- ceh-36 (Homeobox protein ceh-36): WBPaper00006146; WBPaper00006394; WBPaper00028430; 2 more | enriched, WBPaper00061340; WBPaper00061651
- lsy-2 (Zinc finger protein lsy-2): WBPaper00027031
- ugt-56 (Putative UDP-glucuronosyltransferase ugt-56): WBPaper00035424 | enriched, WBPaper00061340; WBPaper00061651; WBPaper00065841
- gpc-1 (Guanine nucleotide-binding protein subunit gamma): WBPaper00060815 | enriched, WBPaper00065841
- che-3 (Cytoplasmic dynein 2 heavy chain 1): WBPaper00004136 | enriched, WBPaper00065841
- mapk-15 (Mitogen-activated protein kinase 15): WBPaper00051560; WBPaper00053550 | enriched, WBPaper00061340; WBPaper00065841
- ddn-1 (Protein containing ALS2cr12 (ALS2CR12) signature): WBPaper00053550
- npr-5 (G-protein coupled receptors family 1 profile domain-containing protein): WBPaper00033064
- ins-35 (INSulin related): WBPaper00045617 | enriched, WBPaper00065841
- gcy-19 (Guanylate cyclase): WBPaper00027174 | enriched, WBPaper00061340; WBPaper00065841
- arrd-4 (Arrestin C-terminal-like domain-containing protein): WBPaper00060815; WBPaper00024994 | enriched, WBPaper00061340; WBPaper00065841
- gpa-3 (Guanine nucleotide-binding protein alpha-3 subunit): WBPaper00002707; WBPaper00060815
- srg-30 (Serpentine receptor class gamma-30): WBPaper00030829 | enriched, WBPaper00061340; WBPaper00065841
- gcy-14 (Receptor-type guanylate cyclase gcy-14): WBPaper00027174; WBPaper00042397 | enriched, WBPaper00061340; WBPaper00061651; WBPaper00065841
- lsy-6 (ncRNA): WBPaper00006260; WBPaper00035106; WBPaper00041778
- flp-6 (QQDSEVEREMM): WBPaper00003889; WBPaper00006052; WBPaper00024197; 1 more | enriched, WBPaper00061340; WBPaper00061651; WBPaper00065841
- osg-1 (Rho guanine nucleotide exchange factor osg-1): WBPaper00046168
- nhr-67 (Nuclear hormone receptor family member nhr-67): WBPaper00035106
- pef-1 (Serine/threonine-protein phosphatase with EF-hands pef-1): enriched, WBPaper00065841 | uncertain, WBPaper00004766
- ins-22 (putative insulin-like peptide alpha-type 2): WBPaper00030829; WBPaper00035424 | enriched, WBPaper00061340; WBPaper00061651; WBPaper00065841
- pitp-1 (DDHD domain-containing protein): WBPaper00038331
- ptb-1 (RRM domain-containing protein): WBPaper00049664 | enriched, WBPaper00061340
- del-4 (Amiloride-sensitive sodium channel): WBPaper00030829; WBPaper00053550
- flp-5 (GAKFIRF-amide): WBPaper00003889; WBPaper00024197; WBPaper00050713
- egl-2 (Potassium voltage-gated channel protein eag): WBPaper00003771
- npr-15 (Neuropeptide receptor 15): WBPaper00040457
- gcy-7 (Guanylate cyclase;Receptor-type guanylate cyclase gcy-7): WBPaper00002839; WBPaper00028862 | enriched, WBPaper00061651; WBPaper00065841
- sprr-2 (Sex peptide receptor-related protein 2): WBPaper00056242
- clc-6 (Clc-like protein): WBPaper00024994
- cank-26 (Cilia- and flagella-associated protein 157): WBPaper00024994
- ntr-1 (G-protein coupled receptors family 1 profile domain-containing protein;Nematocin receptor 1): WBPaper00041683 | enriched, WBPaper00065841
- C33A12.4 (TFIP11): WBPaper00024994 | enriched, WBPaper00061340; WBPaper00061651; WBPaper00065841
- elpc-1 (Elongator complex protein 1): WBPaper00034713
- gcy-6 (Receptor-type guanylate cyclase gcy-6): WBPaper00002839 | enriched, WBPaper00061340; WBPaper00061651; WBPaper00065841
- ncr-1 (NPC intracellular cholesterol transporter 1 homolog 1): WBPaper00024550
- lsy-27 (Zinc finger protein lsy-27): WBPaper00038390
- ins-26 (INSulin related): WBPaper00035424; WBPaper00045617 | enriched, WBPaper00061340; WBPaper00061651; WBPaper00065841
- del-2 (DEgenerin Like): WBPaper00030829 | enriched, WBPaper00061340; WBPaper00061651; WBPaper00065841
- unc-47 (Vesicular GABA transporter): WBPaper00050266
- daf-41 (Co-chaperone protein daf-41): WBPaper00046600
- ceh-23 (Homeobox protein ceh-23): WBPaper00060123 | enriched, WBPaper00061651; WBPaper00065841
- tba-9 (Tubulin alpha chain): WBPaper00036195
- pkc-1 (Protein kinase C;Protein kinase C-like 1B): WBPaper00025220
- nlp-7 (Neuropeptide-like protein 7): WBPaper00004975; WBPaper00024671 | enriched, WBPaper00061340
- pnc-1 (nicotinamidase): WBPaper00045161 | enriched, WBPaper00061340
- osm-6 (Intraflagellar transport protein 52 C-terminal domain-containing protein): WBPaper00002980; WBPaper00035106 | enriched, WBPaper00061340
- spin-3 (Major facilitator superfamily (MFS) profile domain-containing protein): WBPaper00050558
- gpa-11 (Guanine nucleotide-binding protein alpha-11 subunit): uncertain, WBPaper00060815
- eat-4 (Major facilitator superfamily (MFS) profile domain-containing protein;putative vesicular glutamate transporter eat-4): WBPaper00044482; WBPaper00060815 | enriched, WBPaper00061651
- che-7 (Innexin): WBPaper00059067 | enriched, WBPaper00061340
- sax-7 (Fibronectin type-III domain-containing protein;Neuroglian): WBPaper00055062
- efn-2 (Ephrin RBD domain-containing protein): WBPaper00044067
- mir-273 (ncRNA): WBPaper00026718
- trx-2 (Thioredoxin;putative thioredoxin-2): WBPaper00040582 | enriched, WBPaper00061340
- unc-36 (Voltage-dependent calcium channel unc-36): WBPaper00027747
- mps-1 (MiRP K channel accessory Subunit): WBPaper00005801 | enriched, WBPaper00061651; WBPaper00065841
- che-1 (C2H2-type domain-containing protein;Transcription factor che-1): WBPaper00005810; WBPaper00035106; WBPaper00056934 | enriched, WBPaper00061340; WBPaper00061651; WBPaper00065841
- srh-142 (Serpentine Receptor, class H): WBPaper00053510
- flp-20 (FMRF-Like Peptide): WBPaper00024197; WBPaper00026718; WBPaper00055102; 1 more
- unc-5 (Netrin receptor unc-5): WBPaper00003924
- src-1 (Tyrosine protein-kinase src-1): WBPaper00005681
- elpc-3 (Elongator complex protein 3): WBPaper00034713

Genes expressed here: WBPaper00024994 | enriched, WBPaper00061340 (4):
- nphp-1 (Nephrocystin-1-like protein)
- K07C11.10 (BBSome-interacting protein 1)
- Y55D5A.1 (Mediator complex subunit 8)
- jbts-14 (Transmembrane protein 237 homolog)

Genes expressed here: WBPaper00030829 (14):
aha-1, cup-5, dop-3, dop-5, fkh-8, H03A11.2, nhr-253, nhr-50, slo-2, srab-14, srx-76, syd-9, zig-1, ztf-3

Genes expressed here: WBPaper00030829 | enriched, WBPaper00061340 (5):
del-3, ZK856.14, hlh-10, flp-25, trpa-2

Genes expressed here: WBPaper00060123 (15):
alr-1, ceh-100, ceh-21, ceh-30, ceh-39, ceh-41, ceh-44, ceh-48, ceh-54, ceh-58, ceh-74, ceh-79, ceh-82, ceh-88, ceh-89

Genes expressed here: enriched, WBPaper00061340; WBPaper00061651; WBPaper00065841 (21):
rdl-1, nssp-29, T27A10.2, T10E9.5, Y38H6C.24, F27C1.11, nlp-78, ins-23, gcy-17, ist-1, B0222.11, ceph-41, xbx-3, T06G6.3, arl-3, ssr-2, pde-1, C30F2.2, nex-4, bbs-2, ZC84.7

Genes expressed here: enriched, WBPaper00061340 (171):
tub-1, nhr-197, flp-26, ptr-10, lact-4, C35D10.12, T02E1.8, cfap-20, T01G6.1, famh-161, C45G7.4, C04A11.2, daf-10, sbt-1, nrsn-1, F55E10.5, tpan-1, dylt-2, dyf-19, ZK973.9, K05B2.2, rab-3, che-13, nlp-57, che-2,
mks-1, sri-47, F38B2.2, T02G5.3, B0024.15, C54G6.2, tkr-3, hsp-90, nhr-44, F48E8.8, nhr-258, C17E4.19, W05H12.1, nssp-16, tctn-1, F36H9.7, bbs-4, nssp-38, C43H6.6, lipl-8, ptp-8, K04F10.2, C03C10.5, C05G5.3, zchc-1A,
dyf-13, rgs-3, ZK813.5, uba-1, mig-39, srh-246, mksr-1, cdkl-1, H41C03.3, cwp-2, F54C1.6, ida-1, ift-139, F48E3.9, xbx-1, bbs-1, osm-1, ZC132.11, pgp-2, H10D18.1, dyf-2, nlp-21, F10D11.5, tmem-218, tmem-107,
osm-12, spe-29, fbxb-114, mks-2, cert-1, dyf-1, tbc-1, nssp-51, hsp-16.2, rpi-1, unc-119, R05D7.3, nlp-67, sre-1, pqn-63, C06E2.1, sod-5, rpi-2, anoh-1, T05A7.6, ilys-5, mks-6, sri-40, R01H2.7, daf-7,
C44B11.1, trx-1, mksr-2, ifta-1, F01E11.3, wrt-3, F55D10.4, bbs-8, F07C6.4, M117.1, meic-1, Y106G6H.13, W10G6.6, daf-19, rab-28, F53G12.4, Y113G7A.14, fbxb-53, aqp-12, Y53F4B.20, klp-13, wdr-60, pkc-2, nrx-1, T27E4.7,
C18D11.7, nssp-86, pdl-1, srsy-2, F22H10.6, bbs-9, Y40B10A.9, tmem-231, osm-5, lact-1, C17E4.1, znf-474, C55B7.11, C50D2.6, nhr-3, idpc-7, srg-9, F11E6.10, B0222.1, C16C10.9, Y57G11B.6, T03G11.10, xbx-4, hsp-16.41, T14B1.1,
Y48C3A.5, dyf-18, ceh-90, C26G2.2, F18A11.5, F56F10.2, gasr-8, mdss-1, R01H2.8, ric-4, mks-3, bbs-5, ift-20, idpc-5, R07E5.17, talp-3, nssp-12, F53B1.3, tmem-17, cha-1, tmem-145

Genes expressed here: enriched, WBPaper00061340; WBPaper00065841 (45):
- arl-13 (ADP-ribosylation factor-like protein 13B)
- C05C9.2 (uncharacterized protein)
- C38C3.6 (Transmembrane gamma-carboxyglutamic acid protein 1;uncharacterized protein)
- ccep-290 (uncharacterized protein)
- che-11 (WD_REPEATS_REGION domain-containing protein)
- dgk-3 (putative diacylglycerol kinase 3)
- dyf-5 (Serine/threonine-protein kinase dyf-5)
- F10E9.1 (uncharacterized protein)
- F18E9.1 (ELM2 domain-containing protein)
- F37C12.14 (Ovule protein)
- F38E11.6 (Adenylate kinase)
- F41E7.9 (RING-type domain-containing protein)
- F44G4.7 (uncharacterized protein)
- F46B6.9 (uncharacterized protein)
- F47G4.5 (Katanin_con80 domain-containing protein)
- F49H12.7 (Exostosin domain-containing protein)
- F59B10.2 (uncharacterized protein)
- F59B8.1 (Daxx;SPX domain-containing protein;uncharacterized protein)
- fbxc-53 (F-box C protein)
- gcy-13 (Receptor-type guanylate cyclase gcy-13)
- gcy-22 (Receptor-type guanylate cyclase gcy-22)
- gcy-5 (Receptor-type guanylate cyclase gcy-5)
- gtnt-48 (Glycosyltransferase family 92 protein)
- ift-74 (Intraflagellar transport protein 74 homolog)
- ift-81 (Intraflagellar transport protein 81 homolog)
- K06A4.2 (uncharacterized protein)
- lgc-20 (Neurotransmitter-gated ion-channel ligand-binding domain-containing protein)
- maph-9 (Protein maph-9)
- mks-5 (Protein fantom)
- nhr-124 (Nuclear Hormone Receptor family;Nuclear hormone receptor family member nhr-124)
- nhr-277 (Nuclear receptor)
- nimk-1 (non-specific serine/threonine protein kinase)
- nlp-5 (Neuropeptide-Like Protein)
- nssp-89 (Neuropeptide-Like Protein)
- pde-5 (putative 3',5'-cyclic phosphodiesterase pde-5)
- R01E6.7 (DUF19 domain-containing protein)
- sox-4 (Sex-determining region Y protein)
- sulp-1 (STAS domain-containing protein)
- T13C2.7 (uncharacterized protein)
- T24C4.3 (Protein DPCD)
- W04A4.6 (NFACT-R_1 domain-containing protein)
- Y102A11A.9 (HALZ domain-containing protein;Lebercilin domain-containing protein)
- Y43F8C.11 (G_PROTEIN_RECEP_F1_2 domain-containing protein)
- ZC13.2 (uncharacterized protein)
- ZK682.7 (uncharacterized protein)

Genes expressed here: enriched, WBPaper00061340; WBPaper00061651 (17):
- C27A2.8 (Protein sleepless)
- C35E7.11 (Glutamic acid-rich protein-like)
- dgk-5 (Diacylglycerol kinase;Putative diacylglycerol kinase K06A1.6)
- E02A10.3 (EF-hand domain-containing protein)
- ensa-1 (mRNA stability protein)
- F58B4.6 (Activin_recp domain-containing protein)
- flp-16 (GQTFVRF-amide)
- frpr-13 (G-protein coupled receptors family 1 profile domain-containing protein)
- glb-14 (Globin domain-containing protein)
- ifta-2 (Intraflagellar transport associated protein 2)
- lntl-1 (LIN-24 (Twenty-four) Like)
- nlp-47 (Neuropeptide-Like Protein)
- pghm-1 (putative peptidylglycine alpha-hydroxylating monooxygenase 1)
- rbf-1 (Rabphilin-1)
- scp-1 (Sterol regulatory element-binding protein cleavage-activating protein;WD_REPEATS_REGION domain-containing protein)
- Y17D7B.10 (uncharacterized protein)
- Y41C4A.17 (ncRNA)

Genes expressed here: enriched, WBPaper00061651; WBPaper00065841 (27):
- F02E11.7 (Citrate-sodium symporter;MFS transporter;SLC36A1)
- C48B4.3 (uncharacterized protein)
- Y51A2B.8 (uncharacterized protein)
- ins-15 (INSulin related)
- F19C7.8 (SH3 domain-containing protein)
- R10H10.4 (DUF3149 domain-containing protein)
- ins-14 (INSulin related)
- icmt-1 (Protein-S-isoprenylcysteine O-methyltransferase)
- W05E10.2 (uncharacterized protein)
- C08E8.9 (uncharacterized protein)
- rga-6 (Rho-GAP domain-containing protein)
- F48G7.12 (CHK domain-containing protein;CHK kinase-like domain-containing protein)
- bra-1 (MYND-type domain-containing protein)
- F45D3.3 (uncharacterized protein)
- dct-15 (RGS domain-containing protein)
- C04F6.7 (CHK kinase-like domain-containing protein)
- B0294.1 (INSulin related)
- droe-4 (dietary restriction over expressed)
- F54D1.1 (KHDC4/BBP-like KH-domain type I domain-containing protein)
- ins-18 (INSulin related)
- npr-34 (G-protein coupled receptors family 1 profile domain-containing protein)
- R08A2.2 (Serine/threonine-protein phosphatase)
- ZK418.10 (NR LBD domain-containing protein)
- nhr-167 (Nuclear hormone receptor family member nhr-167)
- dmsr-9 (G-protein coupled receptors family 1 profile domain-containing protein)
- F35E12.9 (CUB-like domain-containing protein;CUB_2 domain-containing protein)
- swm-1 (Serine protease inhibitor swm-1)

Genes expressed here: enriched, WBPaper00061651 (38):
ampd-1, B0457.6, B0563.6, bigr-1, C25E10.8, C30G12.10, C45B2.6, F45D3.4, F46A8.13, fbxa-215, fbxa-24, gst-1, guk-1, hsp-70, ins-30, mxl-3, ndk-1, nhr-105, nhr-21, nlp-1, pdfr-1, pgal-1, ptp-4A2, R06C1.6, R102.1,
rgs-2, rmd-2, rol-6, snt-4, tbc-8, ttll-12, unc-43, upp-1, Y38H6C.8, Y46G5A.36, Y53F4B.45, ZC443.4, ZK470.2

Genes expressed here: enriched, WBPaper00065841 (129):
- aman-3 (Alpha-mannosidase)
- B0310.3 (uncharacterized protein)
- C06E1.7 (Putative glycosyltransferase C06E1.7)
- C07C7.1 (uncharacterized protein)
- C08E8.5 (Elongation factor 1-alpha)
- C08E8.6 (uncharacterized protein)
- C09E7.10 (uncharacterized protein)
- C12D8.9 (DUF3501 family protein)
- C16D2.3 (uncharacterized protein)
- C25B8.8 (Claudin domain-containing protein 2)
- C25E10.17 (EB domain-containing protein;TIL domain-containing protein)
- C25H3.15 (DUF7808 domain-containing protein)
- C31H2.3 (uncharacterized protein)
- C33B4.4 (uncharacterized protein)
- C36B7.3 (uncharacterized protein)
- C38C5.1 (SAP30_Sin3_bdg domain-containing protein)
- C39B10.1 (G-protein coupled receptors family 1 profile domain-containing protein)
- C39D10.5 ('chromo' domain containing protein)
- C54D10.5 (G-protein coupled receptors family 1 profile domain-containing protein)
- cbn-1 (EF-hand domain-containing protein)
- che-12 (Crescerin-like protein che-12)
- chtl-1 (Choline transporter-like protein 1)
- clc-24 (Serpentine receptor class gamma)
- clec-113 (PAN-3 domain-containing protein)
- clec-86 (C-type lectin domain-containing protein)
- col-148 (Nematode cuticle collagen N-terminal domain-containing protein)
- daf-28 (uncharacterized protein)
- E04F6.6 (uncharacterized protein)
- egl-1 (Programmed cell death activator egl-1)
- F13E6.2 (Adenylate kinase isoenzyme 5)
- F16B4.2 (F-box domain-containing protein)
- F19C6.5 (uncharacterized protein)
- F20A1.4 (HMG box domain-containing protein)
- F20D12.7 (Ion_trans domain-containing protein)
- F23D12.1 (uncharacterized protein)
- F27C1.13 (Doublecortin domain-containing protein)
- F30H5.5 (Salivary lipocalin)
- F31A3.3 (uncharacterized protein)
- F31B12.3 (uncharacterized protein)
- F32B4.1 (Nucleotide-diphospho-sugar transferase domain-containing protein)
- F33E2.5 (YqaJ domain-containing protein)
- F42A8.1 (uncharacterized protein)
- F46A8.11 (DUF7154 domain-containing protein)
- F46F2.5 (CDT1 domain-containing protein)
- F47E1.1 (Activin_recp domain-containing protein)
- F47E1.4 (Solute carrier organic anion transporter family member)
- F52D10.4 (G-protein coupled receptors family 1 profile domain-containing protein)
- F57C7.4 (PKD/REJ-like domain-containing protein)
- F58F9.1 (uncharacterized protein)
- fkh-10 (Fork-head domain-containing protein)
- fozi-1 (Formin-homology and zinc finger domains protein 1)
- frpr-9 (G-protein coupled receptors family 1 profile domain-containing protein)
- fut-1 (Alpha-(1,3)-fucosyltransferase fut-1)
- gar-1 (G-protein coupled receptors family 1 profile domain-containing protein;putative muscarinic acetylcholine receptor gar-1)
- gcy-3 (Guanylate cyclase;Receptor-type guanylate cyclase gcy-3)
- gcy-4 (Receptor-type guanylate cyclase gcy-4)
- glb-11 (GLoBin related)
- glb-23 (Globin domain-containing protein)
- glb-29 (Globin domain-containing protein)
- grl-14 (Ground-like domain-containing protein)
- H10D12.2 (pseudo)
- H35N09.1 (Activin_recp domain-containing protein)
- ins-21 (putative insulin-like peptide alpha-type 1)
- ins-3 (putative insulin-like peptide beta-type 3)
- ins-4 (putative insulin-like peptide beta-type 1)
- itr-1 (Inositol 1,4,5-trisphosphate receptor itr-1)
- jmjd-3.1 (JmjC domain-containing protein;Lysine-specific demethylase jmjd-3.1)
- K01A12.2 (uncharacterized protein)
- K10D6.4 (Maelstrom domain-containing protein)
- kqt-1 (Potassium voltage-gated channel subfamily KQT member 5)
- kqt-3 (Potassium voltage-gated channel subfamily KQT member 1)
- M6.4 (EB domain-containing protein)
- M7.7 (Protein kinase domain-containing protein)
- mam-8 (MAM domain-containing protein)
- mrp-7 (Multidrug resistance protein mrp-7)
- nhr-157 (Nuclear Hormone Receptor family)
- nhr-158 (Nuclear Hormone Receptor family)
- nhr-188 (Nuclear Hormone Receptor family)
- nhr-214 (Nuclear Hormone Receptor family)
- nhr-215 (pseudo)
- nhr-230 (Nuclear Hormone Receptor family)
- nhr-254 (Nuclear Hormone Receptor family)
- nhr-30 (Nuclear Hormone Receptor family)
- nhr-52 (Nuclear hormone receptor family member nhr-52)
- nhr-9 (Nuclear hormone receptor family member nhr-9)
- nlp-59 (Neuropeptide-Like Protein)
- nlp-69 (Neuropeptide-Like Protein)
- nphp-2 (ANK_REP_REGION domain-containing protein)
- npr-31 (G-protein coupled receptors family 1 profile domain-containing protein)
- npr-44 (G-protein coupled receptors family 1 profile domain-containing protein)
- nssp-14 (uncharacterized protein)
- nssp-39 (Neuropeptide-Like Protein)
- nssp-62 (Neuropeptide-Like Protein)
- nssp-66 (uncharacterized protein)
- nssp-80 (Neuropeptide-Like Protein)
- nyn-3 (RNase NYN domain-containing protein)
- osp-1 (uncharacterized protein)
- pqn-10 (Prion-like-(Q/N-rich)-domain-bearing protein)
- R07A4.4 (Apple domain-containing protein)
- rap-1 (Ras-related protein Rap-1)
- rege-1 (Endoribonuclease rege-1)
- scd-2 (ALK tyrosine kinase receptor homolog scd-2)
- snt-2 (Synaptotagmin 2)
- sre-14 (Serpentine Receptor, class E (Epsilon))
- sre-4 (Serpentine Receptor, class E (Epsilon))
- srf-5 (WAP domain-containing protein)
- srsx-17 (G-protein coupled receptors family 1 profile domain-containing protein)
- srt-53 (Serpentine Receptor, class T)
- srxa-5 (G_PROTEIN_RECEP_F1_2 domain-containing protein)
- str-144 (Serpentine receptor class r-10)
- T03D8.6 (Gamma-glutamyltransferase;Gamma-glutamyltranspeptidase 1)
- T05C12.8 (ANK_REP_REGION domain-containing protein)
- T11B7.2 (50S ribosomal protein L17;Ribosomal_L30_N domain-containing protein)
- T14E8.2 (uncharacterized protein)
- T28B8.3 (DUF3437 domain-containing protein;Proteasome activator complex subunit 4 C-terminal domain-containing protein)
- trp-2 (Transient receptor ion channel domain-containing protein)
- ttr-44 (Transthyretin-like family protein)
- twk-14 (Potassium channel domain-containing protein)
- Y39G8C.2 (Protein kinase domain-containing protein)
- Y48G8AR.2 (FYVE-type domain-containing protein)
- Y48G8AR.3 (Origin recognition complex subunit 1)
- Y62H9A.11 (NR LBD domain-containing protein)
- ZC266.1 (G-protein coupled receptors family 1 profile domain-containing protein)
- zip-5 (BZIP domain-containing protein)
- ZK121.2 (R3H domain-containing protein)
- ZK185.2 (SLC41A/MgtE integral membrane domain-containing protein)
- ZK418.11 (NR LBD domain-containing protein)
- ZK418.2 (BTB domain-containing protein)
- ZK994.6 (WEB family protein)

Further genes annotated to more specific terms (4):
arr-1, arrd-6, hda-4, pam-1

Identifier: WBbt:0003904
Parent terms: is a lateral ganglion left neuron; is a ASE; is a head neuron; is a embryonic cell; part of amphid left sensillum
Child terms with annotated genes: amphid process (5)
